Relations of Homo sapiens RNF10 in curated interaction databases, through Pathway Commons

RNF10 interacts with APEX1 (BioGRID) [PMID 28986522]; ARID1B (BioGRID) [PMID 33961781]; BCL7B (BioGRID) [PMID 33961781]; BTG3 (IntAct) [PMID 35914814]; CASP6 (IntAct) [PMID 32814053]; CCDC90B (IntAct/BioGRID/HPRD) [PMID 16169070]; CEP350 (BioGRID) [PMID 33961781]; CEP43 (BioGRID) [PMID 33961781]; CLSTN1 (IntAct) [PMID 32814053]; COL4A5 (IntAct/HPRD) [PMID 16169070]; COQ8A (IntAct) [PMID 32814053]; CTSV (BioGRID) [PMID 33961781]; DCAF5 (BioGRID) [PMID 33961781]; DDOST (BioGRID) [PMID 35271311]; DDX23 (BioGRID) [PMID 33961781]; DDX3Y (BioGRID) [PMID 33961781]; DISC1 (IntAct) [PMID 31413325]; DMWD (IntAct) [PMID 32814053]; DSCR9 (IntAct) [PMID 35914814]; DYSF (IntAct/BioGRID) [PMID 23414517]; EEF1A1 (IntAct/BioGRID/HPRD) [PMID 16169070]; EGLN3 (BioGRID) [PMID 26972000]; ENO1 (BioGRID) [PMID 22658674]; FMR1 (IntAct) [PMID 31413325]; GRB2 (IntAct/BioGRID) [PMID 18230642, 18624398].
RNF10 interacts with HAUS1 (BioGRID) [PMID 33961781]; HAUS2 (BioGRID) [PMID 33961781]; HAUS3 (BioGRID) [PMID 33961781]; HAUS4 (BioGRID) [PMID 33961781]; HAUS5 (BioGRID) [PMID 33961781]; HAUS6 (BioGRID) [PMID 33961781]; HAUS7 (BioGRID) [PMID 33961781]; HAUS8 (BioGRID) [PMID 33961781]; HIP1 (IntAct) [PMID 32814053]; HSP90AA1 (BioGRID) [PMID 22939624]; HSP90AB1 (IntAct) [PMID 22939624]; HSPA8 (BioGRID) [PMID 33961781]; HSPB1 (IntAct) [PMID 32814053]; IFNLR1 (BioGRID) [PMID 36379255]; KDM1A (IntAct/BioGRID) [PMID 23455924]; KIF1B (IntAct) [PMID 32814053]; LAMP2 (IntAct) [PMID 32814053]; LRIF1 (BioGRID/HPRD) [PMID 16169070]; LRP5 (BioGRID) [PMID 33961781]; MDM2 (IntAct/BioGRID) [PMID 22493164]; MEOX2 (BioGRID) [PMID 16335786]; MOV10 (BioGRID) [PMID 22658674]; NCOA4 (BioGRID) [PMID 33961781]; NXF1 (BioGRID) [PMID 22658674]; OST4 (BioGRID) [PMID 35271311].
RNF10 interacts with PCNA (IntAct) [PMID 26030842]; PDLIM7 (BioGRID) [PMID 33961781]; PIN4 (BioGRID) [PMID 35271311]; PPP2R3B (BioGRID) [PMID 33961781]; PRKN (IntAct) [PMID 32814053]; PRNP (BioGRID) [PMID 36543142]; PRPF40A (IntAct) [PMID 32814053]; RAN (IntAct) [PMID 32814053]; RC3H1 (BioGRID) [PMID 30209976]; RIF1 (IntAct) [PMID 16169070]; RNF11 (IntAct) [PMID 32814053]; RPS20 (BioGRID) [PMID 34079125]; RPS24 (BioGRID) [PMID 34079125]; RSPH1 (IntAct) [PMID 35914814]; SERBP1 (BioGRID) [PMID 34079125]; SETDB1 (IntAct/BioGRID/HPRD) [PMID 16169070]; SFN (IntAct) [PMID 36931259]; SHMT2 (BioGRID) [PMID 22658674]; SNCA (IntAct/BioGRID) [PMID 18541383, 32814053]; SPRED1 (IntAct) [PMID 32814053]; STT3B (BioGRID) [PMID 35271311]; TARDBP (IntAct/BioGRID) [PMID 20020773, 32814053]; TBCCD1 (BioGRID) [PMID 33961781]; TERF1 (IntAct/BioGRID) [PMID 21044950]; TLE1 (IntAct/BioGRID/HPRD) [PMID 16169070].
RNF10 interacts with TRIM26 (IntAct/BioGRID) [PMID 22493164, 33961781]; TRIM55 (IntAct/BioGRID) [PMID 31391242]; TRIM63 (BioGRID) [PMID 31391242]; TULP3 (IntAct/BioGRID) [PMID 23414517]; UBC (IntAct) [PMID 26496610]; UBE2D1 (IntAct/BioGRID) [PMID 19549727, 33961781]; UBE2D2 (IntAct/BioGRID) [PMID 19549727, 26186194, 28514442, 29643511, 33961781]; UBE2D3 (IntAct/BioGRID) [PMID 19549727, 33961781]; UBE2D4 (IntAct/BioGRID) [PMID 19549727, 33961781]; UBE2E1 (IntAct/BioGRID) [PMID 19549727]; UBE2E2 (IntAct/BioGRID) [PMID 19549727]; UBE2E3 (IntAct/BioGRID) [PMID 19549727, 28514442, 33961781]; UBE2H (IntAct/BioGRID) [PMID 19549727]; UBE2I (IntAct/BioGRID) [PMID 19549727]; UBE2J2 (BioGRID) [PMID 19549727]; UBE2O (IntAct/BioGRID) [PMID 19549727]; UBE2Q2 (IntAct) [PMID 19549727]; UBE2U (IntAct/BioGRID) [PMID 19549727]; UBE2V1 (IntAct/BioGRID) [PMID 19549727]; UBE2W (IntAct/BioGRID) [PMID 19549727]; UBTD1 (BioGRID) [PMID 24211586]; UTP14A (IntAct/BioGRID/HPRD) [PMID 16169070]; VIRMA (BioGRID) [PMID 29507755]; WFS1 (IntAct) [PMID 32814053]; XPO1 (BioGRID) [PMID 26673895].
RNF10 interacts with YWHAE (IntAct) [PMID 36931259]; YWHAH (IntAct/BioGRID) [PMID 36931259]; ZRANB1 (BioGRID) [PMID 35944360].